TG(18:2(9Z,12Z)/18:2(9Z,12Z)/20:2n6)
Homo sapiens, Harmonizome dataset HMDB Metabolites of Enzymes

Link: http://www.hmdb.ca/metabolites/HMDB52623
Set type: metabolite
Association: protein-metabolite associations by manual literature curation
Measurement: association by literature curation

Genes (34):
CD36, CPT1B, APOB, CPT2, MGLL, DGAT2, APOC3, APOA5, LPL, PNLIP, CPT1A, LIPG, PNLIPRP1, MOGAT3, CEL, PNPLA4, LIPF, MOGAT1, PNLIPRP2, MTTP, CETP, MOGAT2, SLC27A1, P4HB, APOA4,
APOA1, LIPE, LIPA, APOE, LIPC, PNPLA3, DGAT1, PLB1, CES1
